# Broad foot

Organism: Homo sapiens
Source: Human Phenotype Ontology gene annotations

A foot for which the measured width is above the 95th centile for age; or, a foot that appears disproportionately wide for its length.

Genes with this phenotype in their diseases (40):
- AIFM1 (apoptosis inducing factor mitochondria associated 1): spondyloepimetaphyseal dysplasia, Bieganski type (OMIM:300232)
- AIP (AHR interacting HSP90 co-chaperone): Acromegaly (ORPHA:963, very frequent)
- ARL6 (ARF like GTPase 6): Bardet-Biedl syndrome 1 (OMIM:209900)
- B3GLCT (beta 3-glucosyltransferase): Peters plus syndrome (OMIM:261540)
- BBS1 (Bardet-Biedl syndrome 1): Bardet-Biedl syndrome 1 (OMIM:209900)
- BMPR1B (bone morphogenetic protein receptor type 1B): acromesomelic dysplasia 3 (OMIM:609441, 1/1)
- CCDC28B (coiled-coil domain containing 28B): Bardet-Biedl syndrome 1 (OMIM:209900)
- CDC42BPB (CDC42 binding protein kinase beta): Chilton-Okur-Chung neurodevelopmental syndrome (OMIM:619841, 1/14)
- CTCF (CCCTC-binding factor): CTCF-related neurodevelopmental disorder (OMIM:615502, 2/46)
- DLG5 (discs large MAGUK scaffold protein 5): Yuksel-Vogel-Bauer syndrome (OMIM:620703, 1/2)
- DYM (dymeclin): Dyggve-Melchior-Clausen disease (OMIM:223800)
- DYNC1H1 (dynein cytoplasmic 1 heavy chain 1): cortical dysplasia, complex, with other brain malformations 13 (OMIM:614563, 1/1)
- ERI1 (exoribonuclease 1): Hoxha-Aliu syndrome (OMIM:620662, 1/1)
- EZH2 (enhancer of zeste 2 polycomb repressive complex 2 subunit): Weaver syndrome (ORPHA:3447, frequent)
- FBXO11 (F-box protein 11): intellectual developmental disorder with dysmorphic facies and behavioral abnormalities (OMIM:618089, 2/20)
- FGD1 (FYVE, RhoGEF and PH domain containing 1): Aarskog-Scott syndrome, X-linked (OMIM:305400, 8/11); Aarskog-Scott syndrome (ORPHA:915, very frequent)
- FGFR1 (fibroblast growth factor receptor 1): osteoglophonic dysplasia (OMIM:166250)
- GDF6 (growth differentiation factor 6): multiple synostoses syndrome 4 (OMIM:617898)
- GPC3 (glypican 3): Simpson-Golabi-Behmel syndrome (ORPHA:373, very frequent); Simpson-Golabi-Behmel syndrome type 1 (OMIM:312870)
- GPC4 (glypican 4): Simpson-Golabi-Behmel syndrome (ORPHA:373, very frequent)
- GPR101 (G protein-coupled receptor 101): Acromegaly (ORPHA:963, very frequent)
- HIVEP2 (HIVEP zinc finger 2): intellectual developmental disorder, autosomal dominant 43 (OMIM:616977, 1/1)
- KDM6B (lysine demethylase 6B): neurodevelopmental disorder with coarse facies and mild distal skeletal abnormalities (OMIM:618505, 3/3)
- LMBR1 (limb development membrane protein 1): laurin-Sandrow syndrome (OMIM:135750)
- MASP1 (MBL associated serine protease 1): 3MC syndrome 1 (OMIM:257920)
- MSL3 (MSL complex subunit 3): Basilicata-Akhtar syndrome (OMIM:301032, 1/16)
- NLRP3 (NLR family pyrin domain containing 3): Muckle-Wells syndrome (ORPHA:575, very frequent)
- NSD1 (nuclear receptor binding SET domain protein 1): Weaver syndrome (ORPHA:3447, frequent)
- PDE4D (phosphodiesterase 4D): PDE4D haploinsufficiency syndrome (ORPHA:439822, very frequent)
- PHF6 (PHD finger protein 6): Borjeson-Forssman-Lehmann syndrome (ORPHA:127, very frequent)
- POGZ (pogo transposable element derived with ZNF domain): intellectual disability-microcephaly-strabismus-behavioral abnormalities syndrome (OMIM:616364, 1/5)
- POR (cytochrome p450 oxidoreductase): Antley-Bixler syndrome with genital anomalies and disordered steroidogenesis (OMIM:201750, 1/3)
- PTH1R (parathyroid hormone 1 receptor): Eiken syndrome (ORPHA:79106, frequent)
- RPL10 (ribosomal protein L10): intellectual developmental disorder, X-linked, syndromic 35 (OMIM:300998, 1/4)
- SLC26A2 (solute carrier family 26 member 2): Multiple epiphyseal dysplasia type 4 (ORPHA:93307, occasional)
- SUZ12 (SUZ12 polycomb repressive complex 2 subunit): Weaver syndrome (ORPHA:3447, frequent)
- TBL1XR1 (TBL1X/Y related 1): Pierpont syndrome (OMIM:602342)
- TNXB (tenascin XB): Classical-like Ehlers-Danlos syndrome type 1 (ORPHA:230839, frequent)
- TONSL (tonsoku like, DNA repair protein): SPONASTRIME dysplasia (ORPHA:93357, occasional)
- XYLT1 (xylosyltransferase 1): Desbuquois dysplasia 2 (OMIM:615777, occasional)

Identifier: HP:0001769
Synonyms: Broad feet; Wide foot
Parent terms: is a Abnormal foot morphology
